Organism: Homo sapiens
Source: HGNC gene groups

Members (3):
- SASH3
- SAMSN1 (SAM domain, SH3 domain and nuclear localization signals 1)
- SASH1

Gene group: SAM and SH3 domain containing (SASH)
Identifier: HGNC group 731
